# common variable immunodeficiency 3

Organism: Xenopus laevis
Source: Alliance of Genome Resources disease annotations
Evidence codes: IEA electronic annotation

A common variable immunodeficiency that has material basis in homozygous or compound heterozygous mutation in the CD19 gene on chromosome 16p11.2.

Associated genes (1):
- cd19.L (CD19 molecule L homeolog): implicated via orthology, IEA based on CD19 (Hsa)

Identifier: DOID:0081146
Synonyms: ANTIBODY DEFICIENCY DUE TO CD19 DEFECT; CD19-RELATED CONDITION; CVID3
Parent terms: is a autosomal recessive disease; is a common variable immunodeficiency
